Transcription factor: ZNF713 (zinc finger protein 713)
Species: Homo sapiens
Database: ChEA3, ARCHS4 co-expression library
Content: the 300 genes whose expression follows the factor's most closely across public RNA-seq samples

Co-expressed genes (300):
CA5A, FAM221A, ZBTB8B, ZNF793, ZNF556, TSLIG3C, TCF23, NPFFR1, PKD1L2, AP4S1, SLC35E3, TRIM73, ZBTB8A, KIR3DX1, HCAR1, MPV17L, MCF2L2, ZNF665, RPS6KA5, TLCD2, GTF2IRD2, TMEM266, OR7D2, ZNF774, MORN3,
NMNAT1, CCDC122, C5AR2, ZNF506, ZNF891, WTIP, ZNF674, ACBD7, LRRC57, IZUMO2, ZNF716, MRPS17P1, OLA1P3, PCDHA4, KIF6, ZNF431, BCAS4, ADGRD2, ZNF554, CATSPERG, CNKSR3, PPP5D1P, PCDHB1, ATP1A4, SPIRE2,
RILPL1, NMTRS-TGA3-1, IGHD1-1, IGHD1-14, IGHD1-20, IGHD1-26, IGHD1-7, IGHD1OR15-1A, IGHD1OR15-1B, IGHD2-21, IGHD4-11, IGHD4-17, IGHD4-23, IGHD4-4, IGHD4OR15-4A, IGHD4OR15-4B, IGHD5-12, IGHD5-18, IGHD5-24, IGHD5-5, IGHD5OR15-5A, IGHD5OR15-5B, IGHD6-13, IGHD6-19, IGHD6-25,
IGHD6-6, IGHD7-27, IGHVIII-22-2, TRBD1, TRDD1, TRDD2, TRDD3, TRIM72, TRIM60P10Y, ELOCP4, HERC2P8, IGHD3OR15-3A, IGHD3OR15-3B, TSPY21P, TMEM192, ELOCP13, HERC2P5, KRTAP5-14P, ZNF383, ZNF382, TMEM105, GEMIN6, YWHAEP2, MTND3P3, TSPY16P,
ZNF785, ZNF70, HINFP, SLC9A4, IGHD2OR15-2A, IGHD2OR15-2B, PCDHGA6, RHBG, ZNF850, ZNF26, P2RX5-TAX1BP3, ELOCP9, TCEANC2, TSPAN10, MOGAT3, ZNF445, ZNF8, CDY8P, NUGGC, FAM227A, SLC26A8, OPA3, PDE4C, PSPN, PRR19,
DAND5, ACOT11, TMEM212, RBM22P2, MTND3P20, PDZD7, ZNF829, U2AF2, CNR2, SPATA6L, METTL21A, PDE11A, SLC25A16, KCTD19, USHBP1, CFAP74, RDH13, SH2D3A, PLA2G4C, GABPB2, HNRNPA1P54, AGO3, PGBD4, MTFMT, XKR9,
ADAMTSL3, DAPK2, ZNF320, ZDHHC24, LINC02210, HTN1, ISY1-RAB43, HYKK, GANAB, CFAP69, PTGES3L, LRRC36, SCLY, ASPA, ATXN7L3, IGKV2D-36, SLC52A1, CLN3, AMD1P4, SLC27A5, RNFT2, ELOCP10, ELOCP34, SLC36A2, CYSLTR1,
ORC4, ZNF843, APH1A, ZNF396, PDCD6IPP2, STPG1, SZRD1, FAM228B, ZNF726, ZNF969P, ZBTB3, IDO2, XPNPEP3, FOXL2NB, TMEM213, STMND1, ELOCP33, ASB3, LHFPL5, MGAT4C, CABP4, CCNB3P1, RPS6P20, PCDHA9, TOGARAM2,
DMAC2L, ZNF490, UPF1, TPTE2P2, GALR1, OLA1P2, CRPPA, GTF2IP7, PLEKHD1, F2RL3, RASGRP3, CFAP92, PCBD2, LRRC74B, EFCAB12, PAAF1, METTL2B, ABHD1, SLC25A45, MTND4P30, TERB1, ZNF99, CYP27C1, CATIP, CRIPTOP1,
ZNF557, PCDHGA8, MTO1, BRK1P2, INO80C, OPRD1, WDPCP, C2CD3, CEACAM22P, ZNF273, CA5B, CCDC30, HELB, SHISA9, COX18, LRRD1, FER1L5, OR7E94P, MYLK3, DISP2, USP9YP24, CYP3A43, MOGS, NOP9, FBXO48,
ZBTB25, LRRC59, PXMP4, UBXN2A, NFE2L1, NEK5, SLC14A2, AP1M1, MPLKIP, SLC1A6, IHO1, ZNF101, PRPF19, EIF4G1, PEX26, SPACA6, POLN, IFT22, WFDC1, CCDC125, DMC1, ABCA9, RAD51D, NACC1, FBXL18,
ZKSCAN3, BNIP3P37, SLFN12L, GYG2P1, BLTP2, SPRYD4, GK5, NOS1, BCL2L15, RAB35, GLB1L3, KCNG4, ACTG1P9, HDGF, FAM120A, ASB18, TMEM68, RAD23B, CYB5R5, RPP14, TRAF7, TMEM116, LYPD5, FAM153CP, GPR82
